Organism: Mus musculus
Source: miEAA, GO Annotations indirect mature

microRNAs (1):
- mmu-miR-181a-5p

microRNA set: endosome to lysosome transport of low-density lipoprotein particle (GO:0090117)
